microRNA set: hexose metabolic process
Species: Homo sapiens
Database: miEAA, miRPathDB GO Biological process mature

microRNAs (22):
hsa-miR-518c-3p, hsa-miR-1185-2-3p, hsa-miR-184, hsa-miR-425-3p, hsa-miR-9-3p, hsa-miR-125a-5p, hsa-miR-199a-3p, hsa-miR-203a-3p, hsa-miR-17-5p, hsa-miR-27a-3p, hsa-miR-3177-3p, hsa-miR-19a-3p, hsa-miR-30c-5p, hsa-miR-187-3p, hsa-miR-125b-5p, hsa-miR-339-3p, hsa-miR-126-3p, hsa-miR-1185-1-3p, hsa-let-7f-2-3p, hsa-miR-200c-3p, hsa-miR-4761-3p, hsa-miR-429
